# vascular smooth muscle cell hypoplasia

Organism: Mus musculus (genes given as human orthologs)
Source: Harmonizome dataset MPO Gene-Phenotype Associations
Set type: phenotype
Association: gene-phenotype associations from phenotyping studies of knockout mice
Measurement: association by various assays depending on phenotype

decreased numbers of smooth muscle cells in the vascular wall (Mammalian Phenotype Ontology, MP_0003814)

Genes (13):
MRTFB NRP1 PTPRJ S1PR1 RAPGEF1 ZFAND5 SHC1 PROS1 TBX1 LMNA HHEX LPAR4 CALCRL

Link: http://www.informatics.jax.org/searches/Phat.cgi?id=MP:0003814
